# srp-dependent cotranslational protein targeting to membrane, translocation

Organism: Homo sapiens
Source: Harmonizome dataset GO Biological Process Annotations
Set type: biological process
Association: gene-biological process associations from curated gene annotations
Measurement: association by literature curation

The process during cotranslational membrane targeting wherein proteins move across a membrane. SRP and its receptor initiate the transfer of the nascent chain across the endoplasmic reticulum (ER) membrane; they then dissociate from the chain, which is transferred to a set of transmembrane proteins, collectively called the translocon. Once the nascent chain translocon complex is assembled, the elongating chain passes directly from the large ribosomal subunit into the centers of the translocon, a protein-lined channel within the membrane. The growing chain is never exposed to the cytosol and does not fold until it reaches the ER lumen. (Gene Ontology, GO_0006616)

Genes (2):
SRP54, ZFAND2B

Link: http://amigo.geneontology.org/amigo/term/GO:0006616
